congenital dyserythropoietic anemia type 1
Homo sapiens, GenCC gene-disease validity submissions

Identifier: MONDO:0020337

Genes (2):
- CDAN1 (codanin 1): supportive (autosomal recessive, Orphanet)
- CDIN1 (CDAN1 interacting nuclease 1): supportive (autosomal recessive, Orphanet) PMID:23716552
